Cell type: URL_308, allen brain
Species: Homo sapiens
Database: Human Reference Atlas ASCT+B tables
Located in: gray matter of hindbrain
Organ: allen brain
References: Siletti, Kimberly et al. 2022. "Transcriptomic diversity of cell types across the adult human brain." bioRxiv. https://doi.org/10.1101/2022.10.12.511898; https://doi.org/10.1101/2022.10.12.511898

Gene markers (2):
EOMES, RP11-312A15.5
